# P10.pppp

Organism: Caenorhabditis elegans
Source: Alliance of Genome Resources curated wild-type expression

post-embryonic cell of pedigree P10.pppp

Genes expressed here (1):
- mab-5 (Homeobox protein mab-5): (Nematoda Life Stage, immunohistochemistry) PMID:8103754

Identifier: WBbt:0007224
Parent terms: is a post-embryonic cell
